BT-549
Homo sapiens, Harmonizome dataset Klijn et al., Nat. Biotechnol., 2015 Cell Line Gene Expression Profiles

Set type: cell line
Association: gene-cell line associations by differential expression of gene across cell lines
Measurement: gene expression by RNA-seq

High expression (1042):
SOD2 MOSPD1 C1GALT1C1 GTF2E2 PPP2CB CCDC25 PPP2R2A POLR1E DHRS3 PLAA HPSE STAM TOR1B MAK16 DCTN6 HACD1 CATSPERE NMT2 CHCHD4 MCPH1 TRMT10B MTERF3 ERICH1 CDCA2 TOMM5
UTP14A UAP1 WTAP STX12 TAF12 MTMR9 SLC71A3P TMEM107 SNORD118 POLR3D PLIN2 FSTL1 UGGT2 RAB23 TMEM234 SBSPON DHDDS TTI2 LOC100507156 APMAP WFDC21P SMU1 LOXL2 RPL39 PAK1IP1
DNAJC8 EEF1AKMT1 VPS37A VAMP3 PBK UBE2V2 RBMX2 STX8 TTC13 ATG5 PUM3 EBNA1BP2 TTC1 EMC3 ATG7 TLCD4 EXOSC3 LEPROTL1 TXNDC12 TAF9 KCTD9 ABI3BP TMEM67 IFT74 LURAP1L
NDUFAF2 NMNAT1 RABEPK SLC39A14 TTLL9 CNOT7 SOWAHD SRR OSER1 ELP3 ASXL1 TRAPPC13 ACTA2 NUDT6 MED31 DNAI4 SLC25A14 DCAF13 FGF2 TIPRL PEX2 DNAJB4 MGARP DAXX TMEM43
CMSS1 XPO7 FMR1 VKORC1 NTN1 GRHPR GNG12 PTP4A2 CHMP5 CSGALNACT1 GTF2H5 COX7A1 PARK7 LOC100507316 CANX FAM229B RNASEK PMS2P9 DCAF10 WDR38 SLC25A32 PGM3 STK3 EIF2S2 RAB27B
RB1CC1 ELOA-AS1 RPF2 MRPS27 MAK RPA1 AP3B1 CIDECP1 ZNHIT6 ERI1 NOMO3 UBE2A RPGRIP1L PPP1R8 MANBAL VTA1 RNASEK-C17orf49 TXNDC15 ADAMTS4 SPON2 RAD54B TSPYL2 CCN2 LOC100287497 ELOC
FMR1-AS1 EIF2B3 PIGL INTS10 PLK2 ISCA1 GID4 PRDX4 TBX19 UBQLN1 RWDD3 SPIDR TSLIG1 WNT2B NKAP RHOBTB2 MAP1LC3B UST LOC728024 AHI1 MALT1 APTX HEXB OTUD6B TMEM14C
MYBL1 MTFR1 ZNF449 NUDT2 ZBED11 PIGK CLMP BOD1 SPIRE1 CEP162 HSPA9 AK2 STC2 NKRF PLAC8L1 LARS1 USP12 ARHGAP44 SLC18B1 SSU72 CTSB NAMPT VPS13D GMEB1 MAN1B1
NUDCD1 IFNGR1 TMEM167A RAB29 NTMT1 CSPP1 TIMM21 LHFPL2 AGPAT5 CFAP210 C8orf44 RARS2 WRN PIK3C3 FBXO10 VIRMA DNAJC25 HBS1L TAF2 AUNIP SNORA61 LOC100507071 FIG4 RABEP1 PRXL2C
NOMO2 DFFA COPS5 PHAX CHEK2 ADAM9 RTCA SH3GLB1 UBE2B PITPNA PPM1H FAM50A LOC124685 ZNF286A POLR2K C1orf174 HINT1 LPAR6 TUFT1 NARS1 STK17A TLE4 TRNAU1AP HSPA5 UBXN8
SNORD100 LOX IPO5 RALGPS2 MRPL50 TRIM52-AS1 NEIL2 MRPL37 TPM2 OCRL RAB41 HAPSTR1 HABP4 ABCG2 MIR630 PRIM2 HAUS6 ID3 FTO TOPORS TP53 YARS1 NCOA7 DNAJA1 POLR3F
TMEM158 PTCD2 HERC4 MRPL33 DSTN SNX3 RRAGC ADAMTS6 RIOK2 RASL11A ZBTB5 TMX3 MCTS2 TENT5A BRK1 CCN1 SYNC PSAT1 ARHGAP42 TLCD4-RWDD3 CALR RPL23AP53 SNORA69 AHCTF1 DPYSL2
SCG2 IFT38 IARS1 ZSCAN20 ABL1 STOML2 TMEM81 ERP44 ATP6V0E1 DNASE2 CUL4B AIFM1 RAB2A UQCC4 ANKS1B INTS9 CKS2 CFAP58 MYL12A MAGT1 NRDC MED8 C18orf54 SSR2 SKIC3
USB1 OGFRL1 PAPPA CSNK1G3 NFIL3 VMA21 CEP57L1 DSTNP2 YTHDF3 SRFBP1 MAP1LC3B2 DDX31 SARS1 LOC401052 USP9X MAP3K7CL CDK20 MMGT1 DUS2 JPX SLC25A51 SNX31 PSMB7 CDK7 SNORD99
APLN HSPH1 ZNF354A LTV1 S100PBP PDLIM5 PHF13 GNRH1 PTPRH BTF3L4 TUBE1 SEC63 CAMTA1 C5orf34 RNF6 NEK7 LZIC ADAM32 CCDC146 EMC7 UBE2F MELK TMEM14B ATOSB ELL2
TGFBR1 GGACT TMEM50A GAPVD1 GPR180 THBS2 PCM1 RPL7L1 RND3 MIR1825 CYB5R4 BST1 PHF20 TCP10L NDUFA1 THUMPD3 CETN2 EMC1 SNX32 HCCS EMD MTIF3 SIGMAR1 TSR1 TEX30
SNORD101 CHMP7 NDUFB6 SPRYD7 UBE2E2 GABARAP AHR EXOSC2 SNORA67 CTSL GLIPR1 TMEM9 RGS3 USP6 ATP1B3 RER1 IFT88 TRAPPC3 MRPS24 DMAC1 HMGN4 RNF14 LAMP2 NUS1 EFHC1
CSTB BEND3P3 GXYLT2 TMLHE VDAC3 DDIT4 ACAT1 KYAT1 SNORD36A ACOT9 SDCBP IFT25 TANGO6 DCAF13P3 NSMCE2 UBE3D PMPCA URGCP-MRPS24 B4GALT1 ODF2L CEBPD STX1B MRPS17 SNORD24 ZNG1E
OSMR MATCAP2 PSMD10 SERAC1 C1R MYH15 RSU1 SNORD65 LAMP1 UBE2W AMMECR1 FRA10AC1 CDKL3 GCSH SAT2 CCDC59 SNORA65 ARMC1 MAP1LC3A TBC1D22B CBY1 LOC100506870 EIF3CL LYPLA1 VLDLR
SPAG8 MICA PABIR2 NDUFS5 SLC25A33 LSM3 EPG5 OGFOD1 FAM76A ZNF354B SELENOF TERF1 KPNA6 UQCRBP1 CNIH2 UQCC1 ENTR1 DPH5 ATP6V1C1 RRAGA TAF11 UGCG ZNF433 MORN2 RNGTT
AGFG1 ZNF844 GNG10 ATP6V0B MORN4 ARHGEF10 NOP16 NBPF11 TPGS2 SDHAF4 PLS3 SNORA33 NOMO1 ZNF442 MLF1 NOP10 ZCCHC7 MTO1 NXT1 THAP10 BPNT2 TIPARP TTK ICAM5 ANXA5
PMS1 LINC00663 SNORD63 NUF2 CAPS2 C1S SNORD21 GINS1 MB21D2 UTP25 YBX3P1 ZNF593 HRH1 ZZZ3 GGH ZNF658 FUNDC2 ANKRD13C-DT LOC644961 RAB31 ELOVL5 ABL2 ALG5 MTFR2 ITGB3BP
LOC100507033 NFKBIZ KIAA1191 LRP12 NANP IPO11 POGLUT2 COX15 TFRC PLOD1 DAGLB HSP90B3P SNORA72 MRPS10 CFAP57 TMEM69 B3GAT2 NFX1 ZNF251 ZMYM1 CAAP1 HSDL2 SYS1-DBNDD2 GIN1 SARAF
RAB9A FKTN MARCHF3 VCF2 C16orf46 ZNF18 COL5A2 CWC27 HSD17B4 PRH1 DRAM1 DDX59 DBNDD2 RGMB RPL23AP82 GLRX2 THOC2 GPX8 FABP5 RBBP4 ITGB1 LRRC47 PAFAH2 ZMAT2 QKI
ZNF627 PTPN1 ECHDC1 LOC100506713 RWDD2A DNTTIP2 CACNA1C SIRT1 MICB SNORA53 ARPC5 AGK TMEM161B-DT OSGIN2 RAB12 CEP43 TAGLN EOLA1 CIMIP2B ZNF281 EFNB3 ATP6V1H ZRANB2 LMO4 LARP6
SCO1 ARRDC3 PLPPR3 TSEN2 MIR324 HS2ST1 DUBR WNT5B ADPRM PSIP1 ZNF674 LINC01140 SEC13 STEEP1 PDP1 CLTA METTL4 NHSL1-AS1 TATDN1 XRCC4 SGTB POMT1 STXBP5 ERGIC3 OSTM1
DNAAF4 BAG2 ARL15 RIDA CNN1 MAP7D2 MIR4647 TEX10 PFDN6 UTP11 FAM151B TAF13 KLHL27 ACSL4 COPZ1 KLHL9 ARHGAP17 SNORA18 GCNT2 ECPAS DPCD ANGPTL4 MEIOB RPL7 SPATA17
BCAS2 RWDD1 CEP89 LOC401127 TEX28 SPIN1 IFRD1 SEC22A PSMA2 SMG1P2 TMED9 CCDC7 SPAG17 MRPL13 CENPS NEU1 PRKDC OXTR FBXO32 RNF11 UBAP1 RNF5P1 ANPEP EIF3I DCTN3
ESF1 CNIH4 C1orf52 GOPC LSM1 RIOK1 FBXO30 ESCO2 N4BP2L2 MTMR7 SCAMP1 TMEM106C RGMB-AS1 ANKRD36BP1 NUP43 RYR3 WDR47 NUDT12 ADH5 ACYP1 GORAB ABCA15P COLGALT1 RNF5 HAS3
SERPINH1 NRAS AZIN2 DNAJC25-GNG10 C9orf78 BCAP31 RSPH9 DEPDC1 CD99L2 HINT3 EEF1AKMT3 CEP120 CIBAR1 ATXN1 SLC25A37 POLR1F CYP27B1 OGA RNF138P1 POFUT3 KPNA1 TMEM183BP KLC3 JAK1 POLK
SFT2D2 GNB1 GLA LOC100288181 FXR2 LOC643387 CCDC71L CSNK2A3 CABLES1 MTHFD2L ZCCHC17 ENTPD4 DNAJB6 BRF2 DRAM2 DCUN1D3 C8orf76 MIGA1 UTP4 KIAA2013 PINX1 SMAP1 CLU MRM3 SLC25A28
SMIM11 ZDHHC21 UTP15 NPR2 C1orf162 VBP1 CKMT2-AS1 CCDC18 TMCC1-DT MAPRE1 CENPS-CORT SENP3 UBE2R2 ETFDH SNORD76 LOC100289092 TIMM17A AUH RECK ZNF674-AS1 EPHA4 HPS3 PRRC1 ZNF75D MICOS10
DDX50 KGD4 PITPNA-AS1 TOR1A PALM GDF15 VCPIP1 RBM34 UBXN2B MAP7D3 SYF2 ARSK GFPT2 YTHDF2 VAMP7 IL1RAP UFM1 CAP1 TCP1 WRAP53 MRPL39 MCTS1 SUPT20H FPGT-TNNI3K SNORD103B
TMEM187 PPP3CC VCP FPGT RABGGTB THAP2 ZNF32 TM2D1 EEF1A1 EIF3E CAMLG CCZ1B P4HA1 GRAMD2B SRP19 TFB1M CLIC4 TFPI FKBP14 CRYZL1 FAM20A RHEB NOL8 PSMG4 INTS13
RNF8 RMC1 TMED1 ZNF239 MTAP TMED5 UCHL5 NATD1 ZNF169 PNRC2 BLOC1S5-TXNDC5 BNIP3L VHL GARS1 ZNF250 NCSTN CASP3 DDR2 PRPS1 GZF1 DNAJC1 TXNDC5 SNHG3 SNORD58A GRIK1
SNX16 BBS12 SLC25A5 KIRREL2 ATG10 MED18 FAM216A SNHG9 PXDC1 ZFP69B NUP50-DT LOC100506730 DYNLRB1 ARRB2 SNX7 DIAPH3 TNPO1 IER3IP1 ERCC2 DENND1A RBM18 RAD18 UPB1 USPL1 ZNF404
ASMTL TTC33 TBC1D23 RPAIN PKIG DPM1 ANGPT2 POMP RPA2 RAP2C UIMC1 CACYBP C7orf25 CSF1 CNTF TMED7 CENPK WDR3 RTL8A HACE1 BEST1 RCL1 ERBIN ZUP1 TCEA1
CAPN2 TM2D2 NIT2 LSM10 NDRG3 LAPTM4B NLN NEDD4 SNORA59A LY6K ZRANB2-AS1 EDEM2 CNTLN ATG4C PAFAH1B1 ITGA10 MROH7-TTC4 MIR573 POFUT1 PTENP1 TBK1 COX10 PHF6 TTC4 BFAR
CDH3 SPDL1 TRAPPC1 CENPW XTBD1 CUTA SCIMP MAFF ETF1 GBA1 KLHDC10 GLO1 IGF2R SNORD49B ADORA2A PTPRB CIDEC INE2 UBE2H ATP6AP1 ADORA2A-AS1 DPH3P1 PPP3CB EXOSC10 ELP5
RBBP8 ZMYM5 HOXC6 RTCA-AS1 CAMK2D GNAI1 FAR2 TBR1 ZNF25 TMEFF1 CFAP157 AK3 MIR497HG YWHAE DPM2 GRPEL2 ENO1 ATG12 PRAF2 SNRNP40 PDIA5 TPBG LOC100505991 SNORD51 RPL13P5
LSMEM1 RARS1 CRISPLD2 COA1 PFDN1 MTREX LOC100506606 GTPBP4 ADCY10 LYST EMC3-AS1 ZNF641 TMEM167B IKBKB ZNF20 HLA-DOB DYNLT1 PLGRKT GART PDCD5 ADGRB2 SLC6A9 LOC100128416 TENT4B PMS2
SYT11 CEPT1 SNORD36B ASMTL-AS1 PIERCE2 TBPL1 THAP1 ASTE1 MYL9 RBIS NAE1 SNORA44 SLC25A35 BTG3 DOP1B SDHB MTCL3

Low expression (550):
EIF2D, H3-3B, NME9, SMARCE1, AACS, SP2, ADD3-AS1, EIF2B5, MFSD11, DYNLL2, LOC390806, ZNF652, UNK, TAS1R3, TMC6, KANSL1, ADAM8, FOXD2, TARS3, EMILIN1, H2AX, ZACN, ATXN7L3, TGFBR3L, ACTR1B,
FAM86HP, GGA3, OGFRP1, IFT27, SLC29A3, ADGRG2, ASPSCR1, CFAP410, SCOC-AS1, ARHGAP27, GPLD1, LOC100506286, UPF1, LINC01521, GLTPD2, ABCD4, CXXC5, WDR33, ADM5, SRSF8, LDAH, ZNRF2P2, INKA2, AAMP, MYO1H,
LOC100507395, EPB41, ATG2A, SMPD4, ZNF592, ARMC5, EXOC7, NEK8, LIPT2, PYROXD2, CYSRT1, ZNF638-IT1, STARD7, NAGPA-AS1, TMEM117, LOC100131373, GPD1, OGFOD2, LIMK2, RREB1, ARMC7, TLK1, DHRS4L2, SLC37A1, USP30-AS1,
KCTD2, IL11, SPPL3, C1QTNF6, DHRS7, RABGGTA, CNNM3, AP1G2, UNC119B, ENDOV, AMIGO3, CSNK1D, LYRM9, MVK, CDK18, TEX261, LRCH4, SETD1B, MED13, ARHGEF3, ZC3H4, EP400, LOC100506504, WBP2, LOC100507419,
FOXD2-AS1, ULK1, GRIN2C, ADD3, SP3, CCDC142, OGFOD3, FBXL14, ZFAND4, HEXD, CNOT11, BPTF, MZT2A, EIF4A3, MYO18A, S100A1, REEP6, TLE3, INO80B-WBP1, MLXIP, HIP1R, HTRA2, SLC67A2, MPZL3, ESAM,
SERINC2, RABL2A, SMIM5, GAA, TEN1-CDK3, MRPL38, TEN1, LOC100130547, RBFOX3, USP34, LOC100506985, TAPT1, TSPAN10, MRPL10, PRPSAP1, PCBP1, SRP68, PTRHD1, LOC389831, LRRC37A2, ASL, FAAP100, CIRBP-AS1, D2HGDH, EMID1,
DCAF5, KHNYN, RNF31, NFU1, CYP2R1, PDE4C, RAET1K, DDX5, GALR2, SEMA4D, SRSF2, GRB2, NPB, IRF2BP1, CAPRIN1, ITPK1, CHD4, TREX2, MFAP3L, TSLIG3C, AANAT, CUX1, VARS2, KANSL3, CES3,
VEZF1, SOCS1, GCA, NDUFV3, OSBPL7, ZSCAN31, FNTB, HELZ, RCAN3, NOXO1, DPH6-DT, TTC31, GAK, LDB3, FBRSL1, FBXW4, PSPN, DHRS4, RASD1, CSK, RNF213, PCGF5, FKBP5, PER2, AMZ1,
LDHAL6A, WDR18, RBM15B, MAPKAPK3, MARCHF8, GSTZ1, NKAPP1, DCAF11, GCN1, GRK2, KLF13, ASIC3, DYNLT3, CTDSP1, TPI1P2, MAP3K21, TMPRSS6, TMEM266, PHF12, ARHGDIA, ARMC8, MTMR4, BIRC6, CYP3A5, KDM2B,
FASTK, SLC30A6, BLTP2, DCAF7, YPEL2, ITSN2, PREB, NEMP2, SFSWAP, SMARCD2, PTPRU, UBE2O, MYO7A, LIG1, SHKBP1, SLC11A1, NUMA1, DYSF, SNF8, SLC25A25-AS1, KLHL31, SF3B1, AP5M1, DGCR2, CHMP6,
ITPR3, TMEM238, ZNF446, STAMBP, RNU2-2, LOC100506990, ING5, RBM42, AUP1, ARHGAP5-AS1, ATG4D, RC3H1, MED24, GOLGA6L5P, INAFM2, LGALSL, ENDOD1, ADAMTS7, BECN1, PTRH2, SAP25, LOC692247, MIR4321, PIP4K2B, TRIM54,
LOC642441, SNAI3, NES, SRRM2-AS1, CBX4, GTSE1-DT, LANCL1, TMEM44-AS1, UBAP1L, EPM2AIP1, ALS2CL, DDX51, FOXK2, MT-TY, INTS2, MGST2, SCAP, TRIM28, CLTC, MEN1, CISH, SNHG33, ARHGAP30, YLPM1, PIGS,
MED16, GPS1, CCNT2, SLC44A1, POMT2, FZD1, WBP1, FIZ1, DCTN1-AS1, FAM86FP, MAP1S, MIR3615, DOK1, MT-TC, GTF3C2, TRIM34, TEPSIN, AREL1, RBM14, C3orf62, PLCXD1, H3-5, LOC439994, BCL2L2-PABPN1, ACP6,
DUT, TMEM94, ZNF445, PABPN1, SYNRG, RPTOR, SART1, KIF21A, AGBL5, TUBGCP2, OST4, LINC01061, SNX1, CYP4V2, MALINC1, ZNF142, PRMT2IP, ACACB, PRSS54, ACOX1, PRODH, CIMAP2, ATP2A2, REPIN1, RECQL5,
DDX54, PMEL, PCYT2, SNRNP200, AGPS, MRPL53, APPL2, CREG1, ABCB9, CNNM3-DT, NHLRC2, LMNTD2, LOC100294341, IL23A, FASN, TRIM68, HDAC10, SPMIP4, TOB1-AS1, RNF123, BRPF3, ANKRD13A, RTKN, LRRC45, CEP131,
RASSF5, LRRN4CL, CCNP, GAB3, PIDD1, MAP3K9, RETREG3, CHERP, TNRC6C, PRKRA, ABHD14A-ACY1, DUS1L, ATP6V1B1, MOB3B, PACS2, TMEM127, RNU2-1, BCAN, ZNF414, SLC34A3, PRICKLE4, MIR3936HG, SLC22A20P, LOC100507437, SETD9,
LOC256880, PCNX3, TSSC4, LRBA, SUGP1, ITPRID2, ANAPC2, MIR4271, SLC38A10, ARHGEF10L, CFAP263, LOC202181, SF1, PAIP2B, PPP4R3B, CCER2, WAS, SPRING1, SNORD97, FAM117A, AKAP6, LOC646762, NLRX1, KMT2B, PCTP,
CASP10, ARFGAP2, BRF1, MZT2B, HNF1A, PRKCD, DPY19L2P3, TMEM185B, DDC, DDA1, PARP3, TTLL4, CCDC57, MANEAL, UBE2Q2P1, PYCARD-AS1, AFMID, GIPR, NCOR2, COX6A1, ULBP3, ALDH16A1, HSPBP1, IDUA, LBH,
PKP4, H2AC17, HCLS1, USP19, DQX1, TRIM59, ANKLE2, SPTB, MKS1, ARL17A, SPTLC2, RBM23, MARK2, PRR12, TSEN54, XRCC1, ZDHHC11B, PIGW, SPHK2, RPH3AL, ANKRD40, SLC51A, ISOC1, MRPL12, EIF4G2,
RAVER1, UCN, ITGAX, LINC00674, SEMA7A, ARAP1, THRAP3, BSN, FDXR, PRKD2, PNPO, TSPAN12, SNORC, PTBP1, RNF26, ZNF865, DDX42, EHHADH, BTBD7, GAL3ST3, PHACTR1, MAGEF1, ITGB7, DHX8, TEX14,
MYO15B, CNOT3, FBXO21, SARS2, LOC728715, ZNF511, TTYH1, MLKL, PELI1, TLNRD1, C12orf43, CMA1, PLCH1, SUSD6, CCDC152, MT-TL1, ARAP2, CHST15, MED15, COL7A1, ALYREF, PCDH12, LOC100127974, MEPCE, LOC283335,
ITPKA, PPP1R13B, NIPAL3, ACY1, RGS16, TRIM22, MLLT6, CHAD, WEE2-AS1, ERAL1, TGM1, ARRDC4, CIT, LOC100294362, SLC2A1, PINK1, RBM14-RBM4, DLG3, NAT9, EHHADH-AS1, PAQR6, CEP68, HLA-F-AS1, ZNF484, MIR658
